# pharate adult

Organism: Drosophila melanogaster
Source: FlyEnrichr library Anatomy GeneRIF
Set type: genes linked to the term through PubMed papers that mention both

Genes (12):
Fhos, Ptp52F, Ubqn, Zyx, Rpn10, Rok, Ubi-p63E, Burs, shep, e, toy, Rpt2
